GO term: T-tubule organization
Species: Drosophila melanogaster
Database: Gene Ontology annotations
Description: A process that is carried out at the cellular level that results in the assembly, arrangement of constituent parts, or disassembly of the T-tubule. A T-tubule is an invagination of the plasma membrane of a muscle cell that extends inward from the cell surface around each myofibril.
Identifier: GO:0033292
Synonyms: T-tubule organisation; transverse tubule organization
Parent terms: is a membrane organization; part of plasma membrane organization; part of muscle cell development
Aspect: biological process
Evidence codes: IMP mutant phenotype

Genes annotated directly (11):
- Atg1 (Autophagy-related 1): involved in, IMP PMID:28063257
- Atg18a (Autophagy-related 18a): involved in, IMP PMID:28063257
- Atg3 (Autophagy-related 3): involved in, IMP PMID:28063257
- dor (deep orange): involved in, IMP PMID:28063257
- Rab2 (Rab2): involved in, IMP PMID:28063257
- Rab7 (Rab7): involved in, IMP PMID:28063257
- Snap29 (Synaptosomal-associated protein 29kDa): involved in, IMP PMID:28063257
- Syx17 (Syntaxin 17): involved in, IMP PMID:28063257
- Vamp7 (Vesicle-associated membrane protein 7): involved in, IMP PMID:28063257
- Vps11 (Vacuolar protein sorting 11): involved in, IMP PMID:28063257
- Vps39 (Vacuolar protein sorting 39): involved in, IMP PMID:28063257
